GO term: phytol kinase activity
Species: Arabidopsis thaliana
Database: Gene Ontology annotations
Description: Catalysis of the reaction: phytol + CTP = phytyl monophosphate + CDP + H+.
Identifier: GO:0010276
Parent terms: is a kinase activity
Aspect: molecular function
Evidence codes: IBA biological aspect of ancestor; IDA direct assay; IEA electronic annotation

Genes annotated directly (2):
- VTE5 (phytol kinase 1 VTE5): enables, IDA PMID:16361393; IEA; IBA
- AT1G78620 (integral membrane protein (Protein of unknown function DUF92, transmembrane)): enables, IDA PMID:26452599
